Organism: Mus musculus
Source: DIANA-TarBase v9 (part 2 of 2)

Targets supported by HITS-CLIP, continued:
H2bc3, Apbb1ip, Agxt, Rapgef4, Rnf44, Zdhhc24, Kif5b, Smyd2, Tiprl, Coq9, Flnb, Gprc5c, Kdelr2, Tmem229b, Sun2, Tnik, Cass4, Neo1, Chd9, Kansl3, Usp25, Cdk2, Cs, Zbp1, Ces3b,
Mknk1, Ppp6r1, Eftud2, Gnl3l, Lztr1, Ptpn22, Clint1, Kdm5b, Tbc1d4, Slc2a3, Sars1, Gtf2i, Hnrnpa2b1, Rab3ip, Cuedc2, Nectin3, Csf2rb2, Furin, Pzp2, Cyth1, Frmd4b, Insig2, Golph3, Dmgdh, Rcor3,
Lrp10, Dzip3, Csde1, Polr3a, S1pr4, Ptdss1, Sfxn3, Cbln1, Zbtb11, Pabir2, Lamb1, Ranbp9, Pygb, Cdkl5, Themis, Sgk1, Mtrf1l, Ly6g2, Fam193a, Serinc1, Psmc6, Slc20a1, Ehmt1, Klf13, Chm,
Cxcl10, Med19, Synj1, L2hgdh, Prdx6, Klhl9, Dzank1, Gpn2, Actr3, Coq8a, Hook2, Drg1, Tbl1xr1, Rbbp7, Zmiz1, C330018D20Rik, Arvcf, Tnfrsf4, Rnh1, Polr2b, Sla, Rasa1, Mad2l1bp, Ctsc, Gle1,
Cdc14a, Eif4ebp2, Kdm3b, Lgmn, Ctnnb1, Ehd1, Cnot1, Timp3, Trmt2a, Med1, Nono, Mafg, Hykk, Dstn, Elovl1, Gabra1, Mettl16, Rell1, Rnft1, Samhd1, Irs2, Cmtm8, Nsun4, Lyz2, Lratd2,
Arhgef1, Nek3, Ahctf1, Fnbp4, Kcnk13, Stk10, Polk, Sos2, Rsf1, Myo9b, Bach1, Snrpd3, Elk4, AI182371, Arhgap11a, Gzmd, Ufsp2, Ric8b, Cd5l, Cdc14b, Akr1c14, Cd5, Nfatc1, Vma21, Pitrm1,
Nsrp1, Uox, Arhgap18, Bmp8b, Prss35, Cfl2, Igf1, Tcf7, Cyp8b1, Copb1, Cdk11b, Puf60, Cdk13, Cep350, Pdik1l, Nsmaf, Pnma8c, Prrc2a, Kdm7a, Ahr, Ints1, Ppip5k2, Ints10, Prkch, Bcl10,
Ube2f, Nktr, Taf4, Cbfb, Vps54, Prodh, Fbxl5, Slc35a3, Zbtb1, Gpr165, Bnip2, Carmil2, Uba7, Tns1, Nphp1, Ddr1, Abracl, Cblb, Smurf2, Usp32, Ccl1, Blm, Cep170, Csrp1, Zfp120,
Gmppb, Septin7, Psmb3, Edrf1, Orc4, Trib1, Dpm1, Zfp800, Suv39h1, Dpyd, Gm2a, Rad52, Zfp281, Mark3, Ythdc2, Nubp2, Tprg1l, Ptprf, Ccser2, Itprid2, Adgre1, Ncaph2, Alg13, Pmepa1, Pogz,
Ttf2, Tspyl1, Nol7, Cmas, Calr, Focad, Zfhx3, Klf9, Fam133b, Pik3cd, Orc6, Hnrnph1, Dmxl1, Adh1, Acvr1c, Nmt1, Ubtf, Zfp712, N4bp2l2, Ankrd17, Rae1, Upf3b, Brwd3, Lpcat1, Lck,
Grcc10, Zzef1, Retreg2, Uri1, Fam117b, Pmpca, 9930012K11Rik, Ak2, Ergic3, Aspa, Ssr1, Tkfc, Bcar3, Fdx1, Clcn3, Aak1, Rab21, G0s2, Pcdh7, Dhtkd1, Tti2, Coro1a, Smim8, Rraga, Acox1,
Klf10, Cnbp, Ppp1r12a, Ireb2, Irf9, Rpl13a, Rsrc2, Virma, Spn, Cpne1, Rbm18, Thap12, Gpm6b, Snx13, Vav3, Tlnrd1, Gspt1, Prr13, Dcp2, Cyb561d1, Slx4, Ufl1, Lrif1, Hmg20a, Kif3b,
Chkb, Dnajb9, Vps16, Actl6a, Reep2, Otulin, E130308A19Rik, Myo1e, Kctd10, Suclg1, Bptf, Nub1, C4b, Tmem245, Tbkbp1, Rufy1, Gstm7, Slc35b4, Rictor, Stab1, Cnpy2, Slc5a3, Kbtbd2, Cd81, Tlr5,
Cplx2, Arrb1, Apln, Pag1, Dbi, Nle1, Lrig1, Nr1d1, Cyth2, Rnf126, Reep3, Por, Golga1, Rnpep, Pik3c2a, Dhcr24, Tet1, Tns2, Kif15, Glt8d1, Nfatc2ip, Rac2, Pcsk9, Nkrf, Slc22a1,
Rrbp1, Fbxo33, Gys2, Slc25a36, Arhgef18, Dusp22, Tango2, Pip5k1c, Dhrs7b, Ppp4r2, Fam107b, Xiap, Dync1li2, Rab8b, Ubr1, Atp6v0a1, Slc43a2, Hspbap1, Nipa2, Tm7sf3, St13, Stc1, Gdf3, Bub3, Upf1,
Tbc1d23, Kif3a, Plpp2, Spata13, Tor1b, Gapvd1, Oat, Stat6, Cenpa, Wdr45b, Pdcd11, Tmed8, Rasd1, Slc25a46, Rgs10, Spata2, Apobec3, Ppp1r37, Zfp708, Dapk3, Eif4b, Rlf, Cd151, Kdm5d, Bltp1,
Hpn, Map3k1, Chsy1, Magt1, Ank, Hc, Naca, Surf1, Cabin1, Dmxl2, Ark2n, Notch1, Esyt2, Nav2, Kat14, Midn, Ahcyl2, Calm2, Asb7, Pom121, Pask, Usp38, Itga4, Rab2a, Tbl3,
Mob1a, Klhdc3, Nr2c1, Baz1b, Xpnpep3, Srsf6, Capn1, Cybc1, Dip2b, Taf1d, Mmut, Ppfia1, Lgals3, Hivep3, Emsy, Nr1h2, Tsnax, Dap3, Snx30, Usp16, Cog6, Apbb1, Slc23a2, Mbtd1, Mug1,
Ermard, Cldn3, E2f1, Gmcl1, Syf2, Rtf1, Krt5, Rfx3, Igf1r, Tesk1, Alyref, Rftn1, Rnf138, Cep44, Cux1, Scimp, Zfp60, Plxnd1, Cd226, Hsdl2, Abi1, Armc8, Zeb2, Yme1l1, Lonp2,
Dnajc25, Tm9sf2, Msl3, Ttc39c, Ndufb11, Dut, Zfp667, Tfam, Tpd52, Usp42, Ambra1, Pnrc2, Smug1, Skic3, Slc35a5, Pqbp1, Hps6, Sorbs2, Cln8, Ssna1, Ran, Psip1, Acsf2, Helz, Ppig,
Gpld1, Serpina3k, Hvcn1, Abcd2, Polr1d, Ccdc71, Ikzf3, Dmtf1, Ints2, Dcaf10, Cops7a, Cyrib, Fsd1l, Mib1, Spag7, Tpi1, Cul5, Cd300ld, Tox4, Acly, Macf1, Gtpbp2, Stat3, Eif2s3y, Foxk2,
Eif4e, Basp1, Pip4k2c, Trak2, Chd6, Zfc3h1, Map4k2, Dnmt3a, Hemgn, Ttc14, Aco1, Iqgap1, Aspm, Harbi1, Zfp207, Dhx40, Kmt2e, Tbcel, Trim35, Tmf1, Psen2, Pkd1, Lta4h, Efhd2, Apbb2,
Taf9b, Wfs1, Phrf1, Fh1, Usp31, Eif2b5, Ythdc1, Ctnnbl1, Ralgapb, Wac, Cd6, Wasl, Ugp2, Sik2, Cnnm3, Pear1, Slc6a11, Arhgef26, Mocs3, Sanbr, Slc38a4, Galnt4, Zfp560, Casp2, Chtop,
Usp4, Cit, Igf2r, Rbmxl1, Csnk1g1, Myl6, Nek1, Trappc2l, Tmem184b, Lap3, Rnf149, Rad18, Actr10, Ptbp3, Lrch4, Ugt2b34, Ap3m1, Btf3l4, Alas1, Vtn, Zfp280d, Shtn1, Tent4b, Zc3h12d, Tmem170,
Krabd3, Arrdc3, Il10, Ndufa3, Bcorl1, Smn1, Zc3h13, Zfp677, Kif1b, Tmem62, Mef2c, Gart, Mrpl33, Pum1, Stxbp2, Slc25a24, Papolg, Stk38, Tmem59, Zbtb40, Igfbp4, Mcf2l, Pum2, Xpo5, Tbc1d31,
Rundc3b, Sntb2, Pnpla7, Ssrp1, Tle3, Rilpl1, Brd1, Rap1a, Vbp1, Siah1a, Rbm14, Ndufaf6, Sema6d, Cdkn1b, Pcmtd1, Trmt10a, Herpud2, Pcdh1, Plekha2, Fam199x, Mrps30, Cd2ap, Lpgat1, Gtf2e2, Gne,
D5Ertd579e, Med22, Zfx, Usp8, Bmpr2, Pdp2, Vps13a, Trps1, Rnf25, Habp4, Cant1, Myo1c, Spaca6, Dennd10, Ecsit, Exoc6b, Frs2, Ogfod1, Abcb4, Polr2a, Eif1b, Msl2, Tlr4, Rpl15, Chd2,
Tomm70a, Iqgap3, Acat1, Foxred1, Larp1, Zfp24, Ints11, Casz1, Hibadh, Traf3, Igfals, Ghitm, Pdhx, Rnf214, Taf2, Cenpo, Tppp3, Calm1, Tnip3, Ctcf, Polr3b, Iigp1, Dctn6, Yod1, Nod1,
Fbxo21, Tram1, Pon3, Tlk1, Reps1, Cdk9, Cep70, Eif4g2, Akirin1, Pgm2l1, Zbtb35, Cnot10, Sh2b3, Kmt2a, Rnf103, Lfng, Lrrcc1, Zfp563, Gnpat, Zkscan5, Numa1, Slc33a1, Mrpl19, Xrcc6, Fnip2,
Szrd1, Ghr, Slc72a1, Ddit4, Pip4p1, Acadm, Dhx30, Rab2b, Cnih1, Bcap31, Ube2d2a, Rbx1, Tirap, Fam78a, Klf6, Ppp2r5a, Atp6v1f, Ube2w, Cep162, Eif5b, Ppp1r15b, Nt5e, Mrps18c, Mettl13, Akap17b,
Gtpbp1, Pllp, Zfp451, Il6st, Nav1, Acsm5, Chd7, Rbmx, Hcls1, Bud31, Trp53inp2, Atp5f1d, Fam3c, Ube2a, Dock11, Inpp5f, Trim27, Atp11a, Apoa1, Lmbrd1, Rab23, Purb, Slc25a12, Dcaf12, Suclg2,
Syt4, Fgd3, Id4, Atad5, Arl15, Wipi2, Idh3b, Anapc5, Zscan26, Ptpn13, Dock4, Plin3, Fosl2, Eny2, Tfdp1, Snn, Hnrnpul2, Rps5, Acot8, Smim14, Ptp4a2, Fbxo32, Zfat, Axl, Cav2,
Pglyrp1, Nabp1, Ccdc43, Stk17b, Coil, Rras2, Nom1, Arhgap24, Sec24a, Wdr1, Lhfpl2, Gnl1, Stard9, Naf1, Cgas, Zfyve1, Gldc, Ppp1r16b, Pcm1, Ip6k1, Gabbr2, Chchd1, Selenot, Micu1, Gns,
Aar2, Hsph1, Csnk1g2, Rpl4, Aptx, Tmod2, Riox2, Cxcl12, Zeb1, Wdr6, Pex5, Rps19bp1, Rhobtb3, Lmtk2, Zfp516, Etfdh, Zfp362, Sft2d1rt, Kdm3a, Slc61a1, Jph4, Tmem60, Stard7, Ikzf4, Mcub,
Btla, Ldlr, Uggt1, Ccdc25, Usp49, Leo1, Swt1, Pcgf3, Foxp4, Eogt, Epb41l1, Smcr8, Lamp2, Dlg4, Syne1, Mgat2, Zbtb38, Gsk3a, Cth, Wdr82, Abcc5, Cep104, Zdhhc17, Pi4kb, Septin11,
Apcs, Mdm4, Slc39a9, Cd74, Smarcb1, Arhgef2, Amfr, Washc4, Zfp955b, Dock8, Mosmo, Mllt1, Kif14, Taf1c, Gmps, Tab2, Ak3, Brca2, Lpp, Trim23, Zbtb33, Map2k7, Hnrnpm, Srpk1, Cacna1d,
Srrt, Eif2ak3, Asxl2, Dido1, Sesn1, Ubtd1, Retsat, Fbxl3, Itsn1, Map9, Nsd3, Pgs1, Cebpz, Jmjd6, Bbx, Myh10, Nr5a2, Cog5, Ralgps2, Mbd2, Rnf180, Gtf3c3, Stat1, Tcf7l1, Dnajb14,
Gbp7, Dlat, Sgcb, Stam2, Tank, Cbl, Arih1, Znfx1, Casp6, Nebl, Chst12, Mtpn, Sdc3, Rps14, Cbx1, Dap, Flvcr1, Wdfy1, Inpp5b, Amn1, Ggact, Slc36a1, Nexmif, Hdac4, Slc11a1,
Sgpp1, Pfn1, Rnf152, Faf2, Knl1, Smad1, Polr3k, Ndrg3, Etfa, Mfsd6, Rasgrp1, Nxt2, Actr1a, Dync1i2, Arf1, Rbm17, Rngtt, Hectd2, Zmym1, Icam1, Lrrc58, Edem2, Copb2, Eif4a1, Fmnl2,
Eif4g3, Ankrd28, Zfp68, Hnrnpa3, F12, Ensa, Mecp2, Rbbp8, Cd37, Fbxo28, Sec23b, Gfpt1, Glce, Pank3, Tep1, Obi1, Jdp2, Coa4, Ncbp3, Skap2, R3hcc1l, Yy1, Epcam, Supt16, Crybg1,
Dcp1a, Ring1, Rttn, Lmo7, Arf3, Mxd4, Nuak2, Gatd1, Ppp3ca, Rab12, Plcb4, Srp72, Smc5, Hnf4a, Rubcn, Tmed5, Mapre2, Zfp689, Sptlc1, Dnm2, Snx11, Nfkbia, Trp53bp2, Itgal, Pcbp1,
Rgs9bp, Grb2, Ptcd2, Ca14, Sowahc, Mon2, Ccl22, Gdi2, Uap1, Cdc123, Rexo2, Kctd12, Zfp882, Dnajc10, Edem1, Mlec, Irgm2, Arpc3, Smim7, Gls2, Nup188, Tmem131l, Zfp704, Dpp3, Rnf185,
Fam98a, Ctdnep1, Asf1a, Wipf1, Trip11, Aass, Dcaf8, Nfya, Nus1, Srgap2, Pon1, Slc4a2, Ep300, Zrsr2, Tmcc1, Psmd1, Nup58, Mroh1, Eef1a1, Slc9a6, Acnat2, Utp18, Cdc27, Saa2, Dnajb1,
Fdxr, Dph6, Abat, B4galt1, Sec13, Slc25a19, Nfyb, Epc2, Kcnq3, Ptafr, Fbxo11, Muc2, Tsc22d1, Kat2a, Elp5, Mettl4, Tspan31, Arl4c, Rest, Diaph1, Cbx5, Atp8a1, Tut4, Cpe, Prdm2,
Mier3, Wdr77, Fgfr1op2, Tmem168, Esyt1, Lrrc40, Ap4e1, Pygl, Ikzf2, Gpr68, Cybb, Itk, Hsp90b1, Inhba, Mphosph6, Chic2, Carhsp1, Tnrc6b, Zfp644, Snx18, Dctn4, Amot, Tmem127, Runx3, Ica1l,
Upp2, Mgst2, Commd8, Gimap6, Atg12, Nr3c1, Ripor2, Isoc1, Tubd1, Rab5c, Rock1, Tnrc6c, Clk1, Bdp1, Galk1, Tns3, Sgk3, Coro1c, Vps26a, Arl5c, Cbx4, 1810030O07Rik, Necap1, Urb1, Olfm1,
Bmpr1a, Diaph2, Dars1, Klhl42, Mpzl3, Map3k3, Hira, Chmp1b, Trak1, Qki, Cdc42bpa, Rpa3, Hmces, Lrp5, Htt, Cep295, Kars1, Ski, Ppa2, Supt5, Mbd6, Mapkap1, Pum3, Psmb7, Kcnj10,
Tmem138, Khnyn, Vhl, Irak3, Mgll, Smarcd2, Smpd4, Rab18, Hcfc2, Huwe1, Fnbp1, Aftph, Gas7, Aebp2, Zfp91, Dpp4, Rragc, Prkag2, H6pd, Med15, Slc3a2, Ankrd49, Cbx7, Lmbrd2, Ablim1,
Cdk17, Lancl1, Rce1, Arhgef6, Ing1, Nr1h4, Marchf6, Nr0b2, Cdr2, Dtwd2, Susd6, Scoc, Aldh1l1, Ccnl2, Arl3, Far1, Itgb2, Maged1, Top1, Rab22a, Hagh, Dnajc1, Myrf, Gfm1, Rab40c,
Prkcd, Msh3, Slc37a3, Aqr, Nfatc3, Upf2, Gm10521, Epsti1, F2, Stam, Fcho2, Prdm16, C9, Cdc42, E2f3, Pcid2, Sptssa, Vps13d, Atg9a, Zdhhc3, Mcmbp, Mlkl, Gbp6, Atp5f1b, Tox,
Meaf6, Nfix, Ep400, Hnrnpl, Gtf3c4, Strada, Tnfaip1, Pitpna, Trip12, Pxn, Anxa6, Tmem209, Cacul1, Ighmbp2, Ddx3y, Gprin3, Ipo11, Zcchc2, Kif16b, Hsd17b7, Caap1, Bcl2l2, Fli1, Yaf2, Comt,
Ube4a, Mbp, Rfxank, Cox16, Snrnp40, Rfx7, Acsl1, Utp14a, Arhgap10, Dnase1l3, Hif1a, Ikbkg, Crebrf, Gata3, Maea, Dcp1b, Rbm24, Dennd4a, Pnpla2, Hycc2, Cops7b, Fbxl20, Nfkbib, Stk39, Plgrkt,
Irf2, Psmc3, Nab2, Hivep2, Pbrm1, Ppp4r3b, Gpr174, Mapkapk2, Phka2, Mob3a, Alg11, Stk38l, Mdfic, AW209491, Epg5, Heatr3, Ash1l, Ing2, Rp2, Jak1, Socs7, Cog4, Rbm38, Hk1, Mrps7,
Prkdc, Wdr11, Firrm, Nfat5, Derl1, Mrpl46, Daam1, Klhl6, Mia3, Ccndbp1, Kpnb1, Slc10a2, Lrig2, Dusp5, Zfp729b, Slc39a7, Rint1, Cyp2d26, Rad23b, Pfdn5, Ncbp1, Ctsa, Tec, Per2, Vps39,
Sptbn1, Evl, Pfkfb1, Myorg, Asxl1, Cd164, Mtx2, Cert1, Rmc1, Fkbp15, Akap9, Eml4, Cdca7, Helb, Trappc4, Crk, Plcg1, Pcyt1a, Pafah1b2, AA986860, Elmo2, Chmp5, Creb5, Acbd3, Mylip,
Spin4, Zfp407, Ikbkb, Hadhb, Dstyk, Rbbp9, Wbp1l, Actr1b, Wdr13, Arhgap26, Zc3h6, Qars1, Hbp1, Eif3d, Kmt5a, Sirpa, Wdr59, Klf2, Marchf9, Phc2, Zhx1, Fip1l1, Vegfa, Rb1, Elk3,
Pspc1, Arhgap45, Wbp11, Sirt4, Kif1a, Mark2, Wdr35, Nsun3, Ptbp1, Sipa1l2, Rxylt1, Senp1, Rnf8, Kat7, Frmd8, Grn, Kif1c, Tmem126b, Srrm2, Acadl, Mcl1, Mapk8, Cept1, 1700025G04Rik, Ube2k,
Tsc2, Atxn1, Cab39, Itgam, Rbm15b, Nin, Shmt2, Unc13b, Mndal, Ttbk2, Ythdf2, Dip2c, Serinc5, Mlxipl, Cxadr, Hba-a2, Socs5, Dock7, Grap2, Sgms1, Spata6, Man1a, Hs3st5, Cct7, Fktn,
Parp11, Mrps2, Cyp2d9, Akr1c12, Hspa4l, G3bp2, Sp3, Eif2a, Armcx2, Fbxw7, Aimp1, Phf6, Dop1b, Lmln, Gpn1, Zfp513, Cox11, Slc12a2, Slamf7

Targets supported by HITS-CLIP, Microarrays (282):
Aars1, Abtb2, Actg2, Alcam, Anln, Ap1s3, Arap2, Arg1, Arhgap25, Armcx1, Asf1b, Asns, Atm, Azin1, Bcl2, Bhlhe40, Bpnt2, Brca1, Bub1, Bub1b, Bysl, Cald1, Ccl2, Ccl3, Ccn2,
Ccnb2, Ccnd2, Ccne1, Ccne2, Ccr1, Ccr5, Cd180, Cdc20, Cdc25c, Cdc7, Cdh11, Cdh2, Cdk14, Cds2, Cenpe, Cep170b, Cep55, Ch25h, Chek1, Ciapin1, Clec2d, Clec5a, Clspn, Cnn3, Cpd,
Cyfip2, Depdc1a, Dglucy, Dhfr, Diaph3, Dkc1, Dlg3, Dlgap5, Dnmt1, Dock10, Dop1a, Dot1l, Dtl, Dusp1, Dusp16, Dynll2, E2f2, E2f6, E2f7, E2f8, Ect2, Ednrb, Eef1e1, Eeig1, Ell2,
Emc2, Eme2, Enpp1, Ercc6l, Ergic1, Espl1, Ets2, Etv5, Ezh2, Fah, Fam111a, Fam171a1, Fam20c, Fam234b, Fignl1, Filip1l, Flrt2, Flt1, Fmn1, Fn1, Fzd7, G2e3, Galc, Galnt12, Gbe1,
Gclc, Gclm, Gem, Gen1, Gins1, Gk, Gmnn, Gnb4, Golt1b, Gprc5b, Gsr, Hacd2, Hal, Hao1, Haus6, Hdac9, Hells, Helz2, Higd1a, Hip1, Hk3, Hmmr, Hsd17b12, Hsp90aa1, Id2,
Idua, Ifrd1, Igf2bp3, Inf2, Inpp4b, Irag2, Irak2, Irf2bpl, Itgb3, Ivd, Jcad, Jun, Kcnn4, Kif11, Kif18a, Kif18b, Kif20a, Kif2c, Kif4, Knstrn, Kntc1, Lactb, Laptm4b, Lat, Lrr1,
Maff, Mastl, Mbnl3, Mcm10, Mcm5, Mcm6, Me1, Melk, Mgat5, Mmgt1, Mms22l, Mogs, Mtap, Mtbp, Mthfd2, Myb, Mybl2, Myo10, Myo1b, Myo7a, Ncapg, Nckap1, Ndc80, Nedd4, Neil3,
Nhsl3, Niban2, Noct, Nol10, Nomo1, Nptx1, Ntn1, Numb, Nusap1, Oas3, Oip5, Pacc1, Panx1, Parvg, Pbk, Pde12, Phlda3, Phldb2, Piezo1, Pik3cb, Pla2g4a, Plagl1, Plau, Plcxd2, Plek,
Plod2, Pls3, Plxna1, Pole, Ppwd1, Prim1, Prps1, Prr11, Psat1, Rad51, Rad51ap1, Ralgapa2, Rapgef5, Rars1, Rasa2, Rcn2, Rgcc, Rhob, Rida, Rims2, Rpa2, Rrp12, Rsad2, Sash1, Satb1,
Serpinb6b, Serpinf1, Sez6l2, Sft2d1, Sgms2, Sgo1, Skp2, Slc25a13, Slc38a1, Slc6a8, Slc7a1, Slc7a2, Slc7a5, Slpi, Smad7, Smc2, Snrpa1, Snx7, Sparc, Spc25, Spdl1, Spred2, Sqle, Srm, St3gal5,
St3gal6, Stard6, Stbd1, Stil, Stk26, Stra6l, Svip, Synj2, Tatdn2, Tent5c, Tes, Tex15, Tfrc, Thy1, Tipin, Tmem154, Tnf, Tnfaip3, Tor1aip2, Tpm4, Tubb2b, Tubg1, Txnrd1, Ube2c, Uchl5,
Uhrf1, Usp10, Zbtb18, Zdhhc2, Zfp367, Zfp40, Zwilch

Targets supported by HITS-CLIP, Microarrays, qCLASH (15):
- Nifk (nucleolar protein interacting with the FHA domain of MKI67)
- Cdk6 (cyclin dependent kinase 6)
- Prc1 (protein regulator of cytokinesis 1)
- Taf7 (TATA-box binding protein associated factor 7)
- Cip2a (cell proliferation regulating inhibitor of protein phosphatase 2A)
- Ttc27 (tetratricopeptide repeat domain 27)
- Reck (reversion-inducing-cysteine-rich protein with kazal motifs)
- Ddx21 (DExD box helicase 21)
- Ccnf (cyclin F)
- Mtss1 (MTSS I-BAR domain containing 1)
- Cenpf (centromere protein F)
- Cdc25a (cell division cycle 25A)
- Top2a (topoisomerase (DNA) II alpha)
- Rnf167 (ring finger protein 167)
- Mki67 (antigen identified by monoclonal antibody Ki 67)

Targets supported by HITS-CLIP, Microarrays, qPCR (1):
Spry1

Targets supported by HITS-CLIP, Western Blot (2):
Pdcd4, Fasl

Targets supported by HITS-CLIP, qCLASH (131):
Abl2, Acbd5, Adss2, Ago2, Agps, Arfgef1, Arhgap15, Arl5b, Arnt, Atp5f1a, Atxn7l3b, Baz2a, Bcl2l11, Bcl7a, Bod1l, Btg2, C1qbp, Camk1d, Ccdc71l, Ccdc88a, Cct2, Cct4, Cct5, Cd83, Cdc16,
Chd4, Chic1, Clptm1, Cltc, Cnep1r1, Cox7a1, Crebbp, Csnk1a1, Cxcr4, Dbf4, Ddb1, Ddx3x, Ddx5, Dek, Dlg1, Dnaja1, Dnaja2, Dusp11, Dusp2, Eef1b2, Eef2, Efr3a, Eid1, Eif3a, Eif3c,
Eif4g1, Eri1, Fam120a, Farsb, Fasn, Fem1b, Fmr1, Foxo3, Gigyf1, Glcci1, Gnl3, Gpatch8, Iglon5, Jarid2, Jmjd1c, Ldlrap1, Ltn1, Luc7l3, Map3k4, Med25, Msi2, mt-Co1, mt-Cytb, Mtdh, Mtor,
Nbeal1, Nf1, Nopchap1, Os9, Pabpc1, Pdia3, Pdzd8, Pim1, Pou2af1, Ppp1r8, Prex1, Prkar2a, Psme4, Rab3gap1, Rassf3, Rbm27, Rbms1, Rcor1, Rev3l, Rhoq, Rpl23a, Rpl5, Rps17, Rps27l, Rrm1,
Runx1, Rwdd4a, Scd2, Serinc3, Sh3kbp1, Slc30a1, Smarcc1, Smc3, Snrnp200, Snx27, Spag9, Spg11, Sqstm1, Tet3, Tmem184c, Tnpo1, Tnrc6a, Trpm7, Txnip, Uba3, Ube2z, Ubr3, Ubxn7, Uso1, Usp34,
Vps13c, Vps37a, Wapl, Zbtb41, Zfp36l2, Zranb2

Targets supported by HITS-CLIP, qPCR (1):
- Peli1 (pellino 1)

Targets supported by Microarrays (516):
Pla2g5, Mgl2, Neurl1b, Nid2, Stmn1, Gsta3, Dnph1, Dusp3, Rmdn2, Cdca5, Cadps, Ctla2a, Ccl12, Ccnd1, Gins2, Ccna2, Hmox1, Napepld, Pafah2, Cd22, 4933430I17Rik, Fblim1, Dab2ip, Tk1, Trib3,
Taf4b, Zfp429, Dmwd, Mfap3l, Tuba4a, Pycr1, Prss23, Ocel1, Ankrd13b, Gpx8, Hebp1, Megf9, Rangrf, Vill, Slc7a8, Xaf1, Col6a3, Jpt2, Mcm7, Slc25a33, Serpine2, Myo1d, Cenpq, Mnd1, Col1a2,
Cttn, Ifi44, Ltv1, Eya1, Serpine1, Gdpd3, Qpct, Acbd4, Cd24a, Fbn1, Aqp9, Ap1s1, Cfp, Slamf9, Cenph, Slc22a4, Cd209g, Clcn7, Pbdc1, Alkbh2, Calcb, Il1rn, Creb3l1, Ctsk, F3,
Slc43a3, Fgfbp3, P4ha2, Ninl, Lrrc57, Srl, Tmeff1, Mcm4, 4930579G24Rik, Ccdc107, Brip1, F9, Isyna1, Id1, Siglecf, P2ry2, Snapc1, L1cam, Icam4, Itga8, Kif23, Fbxl2, Mcm8, Ttc7b, Selenoh,
Il5ra, Nkain1, Folr2, Npdc1, Lrmda, Arsk, Ppp2r5b, St14, Qsox2, Ahsa1, Crlf2, Armc6, Stac2, Ppa1, Tlcd3a, Cdkn3, Cdkn1c, Kctd17, Trem3, Klhl2, Vgll3, Dcakd, Saa3, Sccpdh, Cxcl5,
Trem1, Zfp994, Tnfsf9, Lonrf3, Col5a2, E030030I06Rik, Spryd7, B4galt7, Tmem238, Shcbp1, Pmaip1, Ttk, Gask1b, Gprin2, Lcn11, Pierce1, Afp, Glrx, Timp1, Fsip1, Itgax, Myc, Rcan1, Slc15a3, Lhfpl6,
Sncaip, Lyplal1, Smad6, Cenpw, Ltbp2, Plpp1, Smtn, Cenpk, Ckap2, Pcyox1l, Rpl39l, Ptgs2, Esco2, Mmel1, Gbp2b, Cdca2, Rhou, Igsf8, 2610318N02Rik, Rfc4, Aurkb, Cmbl, Marco, Klk1b11, Imp4,
Dio2, Chaf1b, Stau2, Pik3r3, Bpifc, Rhoc, Il12rb1, Riox1, Pou3f1, Htr2b, Aurka, Gykl1, Mmp12, Fmnl3, Bgn, Cdk5rap1, Ptprm, Nhp2, Gm21953, Sgo2a, Tmem158, Dusp4, Slc36a2, Dhrs13, Ptrh1,
Ptgir, Chchd10, Fhad1, Tpx2, Slc39a8, Bex6, Gnptab, Ddx39a, Nek6, Emc4, Prss16, Uqcc2, Crip2, Pimreg, Acy3, Usp18, Cks2, Nek2, Psmc3ip, S100a6, Ska1, Plk3, Odc1, Tmem178, Dusp6,
Cers4, Pclaf, Golm1, Cox6a2, Ss18l2, Naa20, Clic4, Cpm, Ripk3, Prmt2ip, Ifi202b, Pdss1, Lig4, Col1a1, Npy, Tpgs2, Bst1, Ccl4, Efcab11, Ppm1e, Id3, Serpinb2, Bpnt1, Cxcl3, Cxcl14,
Nop58, Nnt, Yars2, Dscc1, Oit3, Cd72, Nanos1, Cks1b, Coxfa4l3, Cdk1, Gpr176, Mpv17l2, Pkib, Atf7ip2, Ctsl, Pde8b, Gramd1b, Mmp13, Ppcdc, Uchl1, Ccl17, Rnf128, Capn3, Vasn, Ckap4,
Padi4, Hbegf, P2ry10b, Prg4, Racgap1, Pdgfb, Hmga2, Steap1, Bcl2l1, Cenps, Arhgef39, Rad54b, Ddias, Papss2, Havcr2, Birc5, Slamf8, Mtfr2, Cdc45, Lancl3, Pstpip1, Rpl12, Col6a1, Eda2r, Gm11110,
Ncmap, Nolc1, Bdh2, Adam8, Tlcd2, Noxred1, Tom1, Comtd1, Chac1, Epb41l3, Nudt12, Ctps1, Coq7, Gpr84, Adamtsl5, Pdpn, Fabp7, Cd34, Dach1, Irak4, Treml4, Fabp3, H2ax, Pea15a, Amz1,
Glra4, Alg3, Chil3, S100a8, Msr1, Tubb4b, Tnfrsf12a, Ckap2l, Plaur, Ndrg4, Cd59a, Ubash3b, Tmem165, Dcn, Phlda1, Prelid3b, Ndc1, Cd109, Dcstamp, Atp6v0d2, Tmem98, Pno1, Kif22, Fbln2, Procr,
Dynlt5, Nuf2, P2ry1, Pla2g2e, Lair1, Hlcs, Ung, Serpinh1, Chtf18, Tbc1d2, Rasgrp3, Tst, Spsb4, Mcm2, Slc7a6, Tom1l1, Prpf31, Yae1d1, Gtse1, Timmdc1, 1700010I14Rik, Sox7, Smim5, 4930503L19Rik, Grwd1,
Eif3b, Emp1, Slco3a1, Slc7a11, Adgb, Fbxo5, Cdkn2a, Zfp52, Tmem120a, Prokr1, Sfxn1, Serpinb9b, Zfp874a, Nme1, B3gnt7, Myl10, Smpdl3b, Rhov, Abhd17c, Treml6, Plekhg1, Cda, Hilpda, Plk1, Tmem267,
Angpt1, Col4a1, Serpinb9, Nqo1, Lrrc39, Usp46, Aqp1, Rgs1, Qrsl1, Cxcl2, Gba1, Serpinb1b, Cenpi, Lsm12, Pter, Smco4, Tagln, Selenow, Trmt61a, Cenpp, Slc66a3, Irs3, Spag5, Galnt9, H3c4,
Clec4d, Cyp1b1, Slc1a4, Ccl7, Pacrg, Myef2, Fam72a, Ceacam12, Apobec1, Cdk18, Aen, Ptges3l, Ifi44l, Mpc1, Nim1k, Ankle1, Slc45a3, Cdca8, Rhox4b, Dagla, Tgds, Ppic, Fscn1, Speg, Sh3yl1,
Timm8a1, Rab32, Serpinb12, Erdr1y, Scd1, Gadd45g, P3h4, Cpeb1, Myl9, Fstl1, Mmp9, Plpp3, Steap3, Adam15, Lox, Bbln, Rpap2, Gsdme, Kit, Slc9b2, Hcar2, Ybx3, Inhbb, Ccn1, Chst11,
Dmpk, Fat1, Pald1, Cenpn, Camk2n2, Ska2, Ska3, Lig1, Cd200, Bid, Ppm1j, Clec7a, Echdc3, Dpys, Cdkn2b, Klra17, Serpinb1a, Kpna2, Cycs, Sema3c, Niban3, Parpbp, Mad2l1, Creg2, Exoc3l4,
Timeless, Bex1, Fcna, Zranb3, Tmem171, Gstm2, Mthfd1, Slc2a1, Cd300lf, Cdca7l, Chchd6, Mcfd2, Klra2, Usp6nl, Pkm, Usp17la

Targets supported by Microarrays, qCLASH (4):
Phgdh Rps25 Rrm2 Slc24a3

Targets supported by Western Blot (2):
Spry2, Pten

Targets supported by qCLASH (61):
- Acat2 (acetyl-Coenzyme A acetyltransferase 2)
- Aicda (activation-induced cytidine deaminase)
- Arrdc2 (arrestin domain containing 2)
- Cacybp (calcyclin binding protein)
- Cfl1 (cofilin 1, non-muscle)
- Cop1 (COP1, E3 ubiquitin ligase)
- Cpeb2 (cytoplasmic polyadenylation element binding protein 2)
- Ctso (cathepsin O)
- Ddx47 (DEAD box helicase 47)
- Dmac1 (distal membrane arm assembly complex 1)
- Exo1 (exonuclease 1)
- Gla (galactosidase, alpha)
- Glrx5 (glutaredoxin 5)
- Grk1 (G protein-coupled receptor kinase 1)
- Hnrnpa1 (heterogeneous nuclear ribonucleoprotein A1)
- Hspa2 (heat shock protein family A (Hsp70) member 2)
- Jchain (immunoglobulin joining chain)
- Kdm1a (lysine (K)-specific demethylase 1A)
- Kpna2rt (karyopherin subunit alpha 2, retrotransposed)
- Mex3a (mex3 RNA binding family member A)
- Mmadhc (methylmalonic aciduria (cobalamin deficiency) cblD type, with homocystinuria)
- Mrpl35 (mitochondrial ribosomal protein L35)
- Mrpl37 (mitochondrial ribosomal protein L37)
- mt-Nd1 (NADH dehydrogenase 1, mitochondrial)
- Mtmr14 (myotubularin related protein 14)
- Nars1 (asparaginyl-tRNA synthetase 1)
- Nsa2 (NSA2 ribosome biogenesis homolog)
- Or5w19 (olfactory receptor family 5 subfamily W member 19)
- Pebp1 (phosphatidylethanolamine binding protein 1)
- Pex7 (peroxisomal biogenesis factor 7)
- Pgpep1 (pyroglutamyl-peptidase I)
- Prdx3 (peroxiredoxin 3)
- Prorsd1 (prolyl-tRNA synthetase domain containing 1)
- Psmc5 (protease (prosome, macropain) 26S subunit, ATPase 5)
- Ripk2 (receptor (TNFRSF)-interacting serine-threonine kinase 2)
- Rnf225 (ring finger protein 225)
- Rpl18a (ribosomal protein L18A)
- Rpl3 (ribosomal protein L3)
- Rpl39 (ribosomal protein L39)
- Rps6 (ribosomal protein S6)
- Rps8 (ribosomal protein S8)
- Sbf2 (SET binding factor 2)
- Scaf4 (SR-related CTD-associated factor 4)
- Senp3 (SUMO/sentrin specific peptidase 3)
- Setdb1 (SET domain, bifurcated 1)
- Slc16a6 (solute carrier family 16 (monocarboxylic acid transporters), member 6)
- Slc25a20 (solute carrier family 25 (mitochondrial carnitine/acylcarnitine translocase), member 20)
- Slc25a5 (solute carrier family 25 (mitochondrial carrier, adenine nucleotide translocator), member 5)
- Slc9a1 (solute carrier family 9 (sodium/hydrogen exchanger), member 1)
- Srfbp1 (serum response factor binding protein 1)
- Taf15 (TATA-box binding protein associated factor 15)
- Tcea1 (transcription elongation factor A (SII) 1)
- Tmed2 (transmembrane p24 trafficking protein 2)
- Tmem38b (transmembrane protein 38B)
- Tomm20 (translocase of outer mitochondrial membrane 20)
- Utp4 (UTP4 small subunit processome component)
- Vmn1r43 (vomeronasal 1 receptor 43)
- Xpo6 (exportin 6)
- Zfp846 (zinc finger protein 846)
- Zfpl1 (zinc finger like protein 1)
- Zfyve26 (zinc finger, FYVE domain containing 26)

microRNA: mmu-miR-21a-5p
